# NCIH1618

Organism: Homo sapiens
Source: Harmonizome dataset CCLE Cell Line Gene Mutation Profiles
Set type: cell line
Association: gene-cell line associations by mutation of gene in cell line
Measurement: gene mutation by hybrid capture sequencing

disease: carcinoma; small cell lung cancer (lung primary) (Cell Line Ontology, CLO_0008004)

Genes (78):
AAK1, ABL2, ACACA, ADAM17, ADAM28, ADAMTS18, ADGRB3, AKAP12, AURKC, BCL2, BCR, CACNB2, CARD14, CDK11B, CEP43, CHD1, CHD8, CLTCL1, COQ8A, CYFIP1, DAPK1, EDN1, EP300, EPHA6, ETV1,
FGFR3, FMN2, FN1, GRIA3, HERC2, ID1, ILK, ITPR1, ITPR2, KLK7, LRP1B, LRRC7, MAML3, MAP2K1, MAP3K1, MAP3K14, MAPKBP1, MAST1, MCF2, MCM3AP-AS1, MDM2, MGA, MLLT10, MOK, MSH3,
NCAM1, NEK3, NOTCH4, NPR1, NR1H2, NTRK2, PAX3, PCDH15, PDE4DIP, PIK3C2G, PLD1, PLK4, PMS1, PRKDC, PTK2, RECQL4, ROS1, RPS6KB1, STK31, TCF3, TEC, TIE1, TOP1, TP53, TTN,
ULK3, VEGFC, XPO4
